late endosome to vacuole transport
Macaca mulatta, Gene Ontology annotations

The directed movement of substances from late endosomes to the vacuole. In yeast, after transport to the prevacuolar compartment, endocytic content is delivered to the late endosome and on to the vacuole. This pathway is analogous to endosome to lysosome transport.

Identifier: GO:0045324
Parent terms: is a vacuolar transport; is a vesicle-mediated transport
Child terms with annotated genes: late endosome to vacuole transport via multivesicular body sorting pathway (14)
Aspect: biological process
Evidence codes: IBA biological aspect of ancestor; IEA electronic annotation

Genes annotated directly (2):
- CHMP7 (charged multivesicular body protein 7): involved in, IEA
- PIK3R4 (phosphoinositide-3-kinase regulatory subunit 4): involved in, IEA; IBA

Genes annotated directly: involved in, IBA (4):
- BECN1 (beclin 1)
- CHMP2B (charged multivesicular body protein 2B)
- BECN2 (beclin 2)
- CHMP2A (charged multivesicular body protein 2A)

Further genes annotated to more specific terms (13):
A0A1D5QK65, A0A5F8A6J7, CHMP4B, CHMP4C, CHMP5, CHMP6, PTPN23, SNF8, STAM, VPS25, VPS28, VPS36, VTA1
